Van den Ende-Gupta syndrome ORPHA:2460
Homo sapiens, Enrichr library Orphanet Augmented 2021

Set type: genes associated with a disease
Resource: http://www.orphadata.org/

Genes (101):
EFEMP2, PCOLCE, B4GALT2, MTSS2, ABL1, DVL1, SCRIB, MFGE8, VPS37D, ZC3H7B, MAGED4B, CHPF, SKI, PLXNA1, P3H3, WIZ, GPSM1, MEGF8, NCKAP5L, SLC39A13, NAT14, TMEM240, PKD1, DBN1, POFUT2,
RFNG, SMO, COL18A1, SCAF1, SYDE1, CSNK1E, PLOD1, AGRN, MLLT1, HSPG2, ZDHHC8, SH3GL1, LMF2, SORBS3, KIF7, FAM234A, BTBD2, CHST14, UBTD1, ZDHHC1, FLNC, ZNF205, HYAL2, ZNF358, PCBP4,
GPC1, LLGL1, ADAMTS7, P3H4, TSPAN4, CNOT12, ARHGEF25, NUMBL, ADGRB2, ARHGEF17, MRC2, LZTS2, IRF2BP1, PTOV1, VASN, COL6A1, CDH24, TMEM184B, NLGN2, MAGED4, MXRA8, SIX5, MEX3D, FKBP10, MFAP2,
CUL7, DAPK3, FAM171A2, ARFGAP1, GLIS2, PIK3R2, ERF, INTS1, ADGRA2, EMILIN1, TSPAN9, LOXL2, RAB11FIP5, PRKCSH, AP2A1, TEAD2, DMPK, TBC1D16, LOXL1, RCN3, SCARF2, SERPINH1, FGD1, TTYH3, SELENON,
COL6A2
